# head and neck squamous cell carcinoma

Organism: Homo sapiens
Source: DISEASES (Jensen lab), knowledge channel; confidence from 1 to 5

A head and neck carcinoma that has material basis in squamous cells that line the moist, mucosal surfaces inside the head and neck.

Genes annotated directly: confidence 5, MedlinePlus (7):
NOTCH1 CDKN2A PIK3CA TP53 HRAS FAT1 PTEN

Identifier: DOID:5520
Synonyms: carcinoma of the head and neck; HNSCC; SQUAMOUS CELL CARCINOMA, HEAD AND NECK, SOMATIC; squamous cell carcinoma of the head and neck; squamous cell carcinomas of head and neck; TNFRSF10B-related condition
Parent terms: is a head and neck carcinoma; is a squamous cell carcinoma
